Organism: Homo sapiens
Source: Harmonizome dataset GO Biological Process Annotations 2025
Set type: biological process
Association: gene-biological process associations from curated gene annotations
Measurement: association by literature curation

Genes (13):
- BAG5 (BAG cochaperone 5)
- EMP2 (epithelial membrane protein 2)
- FEM1B (fem-1 homolog B)
- FEM1C (fem-1 homolog C)
- JMJD8 (jumonji domain containing 8)
- KAT2B (lysine acetyltransferase 2B)
- LDB2 (LIM domain binding 2)
- NLRC5 (NLR family CARD domain containing 5)
- PPP1R3F (protein phosphatase 1 regulatory subunit 3F)
- PUM3 (pumilio RNA binding family member 3)
- SLAMF8 (SLAM family member 8)
- SPINDOC (spindlin interactor and repressor of chromatin binding)
- ZNF83 (zinc finger protein 83)

Gene list: regulation of transferase activity
Any process that modulates the frequency, rate or extent of transferase activity, the catalysis of the transfer of a group, e.g. a methyl group, glycosyl group, acyl group, phosphorus-containing, or other groups, from one compound (generally regarded as the donor) to another compound (generally regarded as the acceptor). Transferase is the systematic name for any enzyme of EC class 2. (Gene Ontology, GO_0051338)
Link: http://amigo.geneontology.org/amigo/term/GO:0051338
